Gene list: HCFC1
Species: Homo sapiens
Database: Enrichr library Transcription Factor PPIs
Set type: proteins that physically interact with the named protein or belong to its complex

Genes (87):
- ASCL2 (achaete-scute family bHLH transcription factor 2)
- ASF1B (anti-silencing function 1B histone chaperone)
- BAP1 (BRCA1 associated deubiquitinase 1)
- CDK2 (cyclin dependent kinase 2)
- CLP1 (cleavage factor polyribonucleotide kinase subunit 1)
- CREB3 (cAMP responsive element binding protein 3)
- CREBZF (CREB/ATF bZIP transcription factor)
- CUL3 (cullin 3)
- DPY30 (dpy-30 histone methyltransferase complex regulatory subunit)
- E2F1 (E2F transcription factor 1)
- E2F3 (E2F transcription factor 3)
- E2F4 (E2F transcription factor 4)
- EEF1D (eukaryotic translation elongation factor 1 delta)
- EGFR (epidermal growth factor receptor)
- EGR2 (early growth response 2)
- ELAVL1 (ELAV like RNA binding protein 1)
- ESR2 (estrogen receptor 2)
- ESRRB (estrogen related receptor beta)
- GABPA (GA binding protein transcription factor subunit alpha)
- GABPB1 (GA binding protein transcription factor subunit beta 1)
- HCFC1R1 (host cell factor C1 regulator 1)
- HCFC2 (host cell factor C2)
- HDAC1 (histone deacetylase 1)
- HDAC2 (histone deacetylase 2)
- HDAC5 (histone deacetylase 5)
- HSP90AA1 (heat shock protein 90 alpha family class A member 1)
- HSPA1A (heat shock protein family A (Hsp70) member 1A)
- HSPA1B (heat shock protein family A (Hsp70) member 1B)
- HSPA4 (heat shock protein family A (Hsp70) member 4)
- HSPA8 (heat shock protein family A (Hsp70) member 8)
- IRF1 (interferon regulatory factor 1)
- IRF2 (interferon regulatory factor 2)
- JUN (Jun proto-oncogene, AP-1 transcription factor subunit)
- KAT8 (lysine acetyltransferase 8)
- MAP3K7 (mitogen-activated protein kinase kinase kinase 7)
- MED19 (mediator complex subunit 19)
- MED25 (mediator complex subunit 25)
- MEN1 (menin 1)
- NDN (necdin, MAGE family member)
- NFE2L1 (NFE2 like bZIP transcription factor 1)
- NOTCH1 (notch receptor 1)
- NR2C1 (nuclear receptor subfamily 2 group C member 1)
- OGT (O-linked N-acetylglucosamine (GlcNAc) transferase)
- PCLAF (PCNA clamp associated factor)
- PDCD2 (programmed cell death 2)
- PHF8 (PHD finger protein 8)
- POLR2J (RNA polymerase II subunit J)
- POU2F1 (POU class 2 homeobox 1)
- POU5F1 (POU class 5 homeobox 1)
- PPARGC1A (PPARG coactivator 1 alpha)
- PPARGC1B (PPARG coactivator 1 beta)
- PPP1CA (protein phosphatase 1 catalytic subunit alpha)
- PPP1CB (protein phosphatase 1 catalytic subunit beta)
- PPP1CC (protein phosphatase 1 catalytic subunit gamma)
- PPP2R2B (protein phosphatase 2 regulatory subunit Bbeta)
- PSIP1 (PC4 and SRSF1 interacting protein 1)
- RBBP4 (RB binding protein 4, chromatin remodeling factor)
- RBBP5 (RB binding protein 5, histone lysine methyltransferase complex subunit)
- RBBP7 (RB binding protein 7, chromatin remodeling factor)
- RELA (RELA proto-oncogene, NF-kB subunit)
- RUNX1 (RUNX family transcription factor 1)
- SETD1A (SET domain containing 1A, histone lysine methyltransferase)
- SETD7 (SET domain containing 7, histone lysine methyltransferase)
- SIN3A (SIN3 transcription regulator family member A)
- SIN3B (SIN3 transcription regulator family member B)
- SIRT7 (sirtuin 7)
- SLX4 (SLX4 structure-specific endonuclease subunit)
- SNRPB (small nuclear ribonucleoprotein polypeptides B and B1)
- SNRPN (small nuclear ribonucleoprotein polypeptide N)
- SP1 (Sp1 transcription factor)
- SUDS3 (SIN3A corepressor complex component SDS3)
- SUMO2 (small ubiquitin like modifier 2)
- TAF9 (TATA-box binding protein associated factor 9)
- TFCP2L1 (transcription factor CP2 like 1)
- THAP1 (THAP domain containing 1)
- THAP11 (THAP domain containing 11)
- THAP3 (THAP domain containing 3)
- THAP7 (THAP domain containing 7)
- UBC (ubiquitin C)
- USF1 (upstream transcription factor 1)
- USP53 (ubiquitin specific peptidase 53)
- WDR5 (WD repeat domain 5)
- WDR82 (WD repeat domain 82)
- YEATS2 (YEATS domain containing 2)
- YY1 (YY1 transcription factor)
- ZBTB17 (zinc finger and BTB domain containing 17)
- ZNF335 (zinc finger protein 335)
